Organism: Homo sapiens
Source: miEAA, GO Annotations indirect mature

microRNAs (42):
hsa-let-7a-3p, hsa-let-7b-3p, hsa-let-7e-5p, hsa-let-7f-1-3p, hsa-miR-148b-5p, hsa-miR-1914-3p, hsa-miR-1914-5p, hsa-miR-194-3p, hsa-miR-299-3p, hsa-miR-300, hsa-miR-30a-5p, hsa-miR-3144-5p, hsa-miR-3151-5p, hsa-miR-3154, hsa-miR-3191-3p, hsa-miR-324-3p, hsa-miR-335-5p, hsa-miR-338-5p, hsa-miR-34a-5p, hsa-miR-381-3p, hsa-miR-383-5p, hsa-miR-4291, hsa-miR-4310, hsa-miR-4447, hsa-miR-4472,
hsa-miR-4652-5p, hsa-miR-4654, hsa-miR-4666a-3p, hsa-miR-4666b, hsa-miR-4769-5p, hsa-miR-491-5p, hsa-miR-5195-5p, hsa-miR-592, hsa-miR-597-5p, hsa-miR-615-3p, hsa-miR-6742-5p, hsa-miR-6796-5p, hsa-miR-6810-5p, hsa-miR-6874-3p, hsa-miR-7157-5p, hsa-miR-759, hsa-miR-98-3p

microRNA set: negative regulation of mitotic DNA damage checkpoint (GO:1904290)
